Organism: Homo sapiens
Source: miEAA, GO Annotations indirect mature

microRNAs (87):
- hsa-miR-106b-5p
- hsa-miR-1226-3p
- hsa-miR-122b-3p
- hsa-miR-1249-5p
- hsa-miR-130a-3p
- hsa-miR-130b-3p
- hsa-miR-1468-3p
- hsa-miR-149-3p
- hsa-miR-155-5p
- hsa-miR-18a-3p
- hsa-miR-1910-3p
- hsa-miR-1972
- hsa-miR-19a-3p
- hsa-miR-19b-3p
- hsa-miR-21-3p
- hsa-miR-2276-5p
- hsa-miR-301a-3p
- hsa-miR-301b-3p
- hsa-miR-3065-3p
- hsa-miR-3074-3p
- hsa-miR-3173-5p
- hsa-miR-3179
- hsa-miR-3180
- hsa-miR-3180-3p
- hsa-miR-3183
- hsa-miR-3196
- hsa-miR-3202
- hsa-miR-335-5p
- hsa-miR-338-3p
- hsa-miR-3666
- hsa-miR-3714
- hsa-miR-3936
- hsa-miR-3960
- hsa-miR-4281
- hsa-miR-4290
- hsa-miR-4295
- hsa-miR-4467
- hsa-miR-4476
- hsa-miR-4510
- hsa-miR-4530
- hsa-miR-454-3p
- hsa-miR-4632-3p
- hsa-miR-4650-5p
- hsa-miR-4671-3p
- hsa-miR-4707-3p
- hsa-miR-4708-3p
- hsa-miR-4723-3p
- hsa-miR-4728-5p
- hsa-miR-500b-3p
- hsa-miR-5196-3p
- hsa-miR-548aj-5p
- hsa-miR-548aw
- hsa-miR-548f-5p
- hsa-miR-548g-5p
- hsa-miR-548x-5p
- hsa-miR-5587-3p
- hsa-miR-5702
- hsa-miR-6083
- hsa-miR-6090
- hsa-miR-6127
- hsa-miR-6129
- hsa-miR-6130
- hsa-miR-6133
- hsa-miR-615-5p
- hsa-miR-6511a-5p
- hsa-miR-6752-3p
- hsa-miR-6755-5p
- hsa-miR-6769b-3p
- hsa-miR-6770-3p
- hsa-miR-6777-5p
- hsa-miR-6783-5p
- hsa-miR-6785-5p
- hsa-miR-6797-5p
- hsa-miR-6798-5p
- hsa-miR-6799-3p
- hsa-miR-6816-5p
- hsa-miR-6820-5p
- hsa-miR-6825-5p
- hsa-miR-6871-3p
- hsa-miR-6876-5p
- hsa-miR-6883-5p
- hsa-miR-6889-5p
- hsa-miR-7108-3p
- hsa-miR-7111-3p
- hsa-miR-8072
- hsa-miR-885-3p
- hsa-miR-937-5p

microRNA set: NK T cell differentiation (GO:0001865)
